Structure: cortical zone of lymph gland primary lobe
Species: Drosophila melanogaster
Database: Alliance of Genome Resources curated wild-type expression
Description: Peripheral region of the primary lobes of the lymph gland, consisting of differentiated hemocytes that proliferate extensively (plasmatocytes) and procrystal and crystal cells.
Identifier: FBbt:00100311
Synonyms: cortical zone of anterior lymph gland pair; CZ
Parent terms: is a portion of tissue; part of primary lobe of embryonic/larval lymph gland

Genes expressed here (17):
- PPO1 (Prophenoloxidase 1): (larval stage, immunohistochemistry) PMID:15857916; (third instar larval stage, in situ reporter) PMID:19830816
- Pxn (Peroxidasin): (larval stage, immunohistochemistry) PMID:25201876; (larval stage, immunohistochemistry) PMID:19460351; 2 more
- heix (heixuedian): (third instar larval stage, immunohistochemistry) PMID:25530181
- NimC1 (Nimrod C1): (third instar larval stage, immunohistochemistry) PMID:19460351
- ct (cut): (larval stage, immunohistochemistry) PMID:15857916
- lwr (lesswright): (third instar larval stage, immunohistochemistry) PMID:23213407
- Su(H) (Suppressor of Hairless): (larval stage, immunohistochemistry) PMID:20876645
- Hml (Hemolectin): (second instar larval stage, in situ reporter) PMID:19482944; (second instar larval stage, in situ reporter) PMID:19460351; 4 more
- Col4a1 (Collagen type IV alpha 1): (third instar larval stage, in situ reporter) PMID:20540764
- msn (misshapen): (third instar larval stage, in situ reporter) PMID:19830816
- yki (yorkie): (third instar larval stage, immunohistochemistry) PMID:25454586
- lz (lozenge): (third instar larval stage, in situ reporter) PMID:21809435
- Jupiter (jupiter): (third instar larval stage, in situ reporter) PMID:15857916
- Ser (Serrate): (third instar larval stage, immunohistochemistry) PMID:25454586
- eater (eater): (late third instar larval stage, in situ reporter) PMID:21809435; (third instar larval stage, in situ reporter) PMID:19830816; 1 more
- N (Notch): (third instar larval stage, immunohistochemistry) PMID:24318532
- upd3 (unpaired 3): (third instar larval stage, RNA in situ) PMID:20689801
